Organism: Homo sapiens
Source: Probes & Drugs

Targets (4):
- LCK (LCK proto-oncogene, Src family tyrosine kinase): inhibitor; biochemical pActivity 8.07
- LYN (LYN proto-oncogene, Src family tyrosine kinase): inhibitor; biochemical pActivity 9.0
- SYK (spleen associated tyrosine kinase): inhibitor; biochemical pActivity 8.4
- TXK (TXK tyrosine kinase): inhibitor; biochemical pActivity 9.4

Compound: PMID17600705C23
